zur iModulon
Salmonella enterica Typhimurium LT2, iModulonDB, dataset core

Regulator: zur
Category: Uncharacterized
Overlap with the known regulon: precision 80%, recall 80%
Method: independent component analysis of an RNA expression compendium
Expression variance explained: 0.11%

Member genes:
- rpmE2 (STM0469): putative 50S ribosomal protein L31 (second copy) [Translation, ribosomal structure and biogenesis]
- STM1263: putative periplasmic protein [Function unknown]
- yebA (STM1890): putative peptidase [Cell wall/membrane/envelope biogenesis]
- znuA (STM1891): ABC superfamily high affinity Zn transport protein [Inorganic ion transport and metabolism]
- znuC (STM1892): ABC superfamily high affinity Zn transport protein [Inorganic ion transport and metabolism]
